# apoptotic process

Organism: Homo sapiens
Source: miEAA, miRPathDB GO Biological process mature

microRNAs (135):
- hsa-let-7c-3p
- hsa-let-7c-5p
- hsa-let-7g-3p
- hsa-miR-1-3p
- hsa-miR-100-5p
- hsa-miR-101-3p
- hsa-miR-106a-5p
- hsa-miR-106b-5p
- hsa-miR-1181
- hsa-miR-124-3p
- hsa-miR-125a-5p
- hsa-miR-125b-1-3p
- hsa-miR-125b-5p
- hsa-miR-126-3p
- hsa-miR-127-3p
- hsa-miR-128-1-5p
- hsa-miR-128-3p
- hsa-miR-130a-3p
- hsa-miR-130b-3p
- hsa-miR-133a-3p
- hsa-miR-133b
- hsa-miR-135a-5p
- hsa-miR-138-5p
- hsa-miR-139-5p
- hsa-miR-140-5p
- hsa-miR-141-3p
- hsa-miR-143-3p
- hsa-miR-145-5p
- hsa-miR-1469
- hsa-miR-146a-5p
- hsa-miR-1471
- hsa-miR-148a-3p
- hsa-miR-148b-5p
- hsa-miR-149-5p
- hsa-miR-152-3p
- hsa-miR-153-3p
- hsa-miR-155-5p
- hsa-miR-15a-5p
- hsa-miR-15b-5p
- hsa-miR-16-5p
- hsa-miR-17-5p
- hsa-miR-181a-5p
- hsa-miR-181b-5p
- hsa-miR-181c-5p
- hsa-miR-182-5p
- hsa-miR-183-5p
- hsa-miR-184
- hsa-miR-185-5p
- hsa-miR-18a-5p
- hsa-miR-193a-3p
- hsa-miR-193b-3p
- hsa-miR-195-5p
- hsa-miR-196b-3p
- hsa-miR-199a-3p
- hsa-miR-199a-5p
- hsa-miR-19a-3p
- hsa-miR-19b-3p
- hsa-miR-200a-3p
- hsa-miR-200b-3p
- hsa-miR-200c-3p
- hsa-miR-203a-3p
- hsa-miR-203a-5p
- hsa-miR-205-5p
- hsa-miR-206
- hsa-miR-20a-5p
- hsa-miR-20b-5p
- hsa-miR-21-5p
- hsa-miR-210-3p
- hsa-miR-212-3p
- hsa-miR-214-3p
- hsa-miR-218-5p
- hsa-miR-22-3p
- hsa-miR-221-3p
- hsa-miR-223-3p
- hsa-miR-224-5p
- hsa-miR-23a-3p
- hsa-miR-23b-3p
- hsa-miR-24-3p
- hsa-miR-26a-5p
- hsa-miR-26b-5p
- hsa-miR-27a-3p
- hsa-miR-27b-3p
- hsa-miR-296-3p
- hsa-miR-29a-3p
- hsa-miR-29b-3p
- hsa-miR-29c-3p
- hsa-miR-301b-3p
- hsa-miR-30a-3p
- hsa-miR-30a-5p
- hsa-miR-30c-5p
- hsa-miR-30e-3p
- hsa-miR-31-5p
- hsa-miR-3134
- hsa-miR-3191-5p
- hsa-miR-33a-5p
- hsa-miR-34a-3p
- hsa-miR-34a-5p
- hsa-miR-34c-5p
- hsa-miR-3609
- hsa-miR-376c-3p
- hsa-miR-378a-3p
- hsa-miR-422a
- hsa-miR-424-5p
- hsa-miR-4278
- hsa-miR-429
- hsa-miR-4295
- hsa-miR-4305
- hsa-miR-448
- hsa-miR-451a
- hsa-miR-4750-3p
- hsa-miR-484
- hsa-miR-495-3p
- hsa-miR-497-5p
- hsa-miR-5003-5p
- hsa-miR-503-5p
- hsa-miR-505-5p
- hsa-miR-518c-3p
- hsa-miR-519d-3p
- hsa-miR-548ah-5p
- hsa-miR-582-5p
- hsa-miR-624-3p
- hsa-miR-663a
- hsa-miR-6732-5p
- hsa-miR-6740-5p
- hsa-miR-708-5p
- hsa-miR-744-5p
- hsa-miR-9-3p
- hsa-miR-9-5p
- hsa-miR-92a-1-5p
- hsa-miR-92a-2-5p
- hsa-miR-92a-3p
- hsa-miR-93-5p
- hsa-miR-935
- hsa-miR-96-5p
- hsa-miR-98-5p
